Transcription factor: ZNF32 (zinc finger protein 32)
Species: Homo sapiens
Database: ChEA3 tissue library, pancreas
Content: genes co-expressed with the factor in samples of this tissue

Co-expressed genes (300):
MEAF6, RXYLT1, PUS3, PIGC, GTF3A, TRAPPC3, ALG5, C11orf71, LYRM1, ZNF22, NSL1, KBTBD3, CRADD, CENPS, ANAPC16, TMEM9B, PPA1, EAPP, PHYH, COPZ1, ARL3, DERL2, EID1, NDUFAF1, GNG10,
TMBIM4, ETFRF1, C11orf58, C1D, SDHAF2, BCAS2, PFDN5, MED4, SPRYD7, PIGH, SELENOF, PRPF18, KCTD6, TATDN3, BORCS7, THYN1, SAP18, CMAS, IFTAP, LYSET, NUDT7, SPCS2, LSM10, ZFAND6, RSL24D1,
TMCO1, SERP2, NSMCE3, TSR2, ALKBH3, JTB, GABARAP, COX16, IER3IP1, ARL14EP, CRYL1, DHRS7, CGRRF1, UCHL3, SMIM10L1, SKIC8, CDADC1, SVBP, WASHC3, LYSMD2, MPC1, SLC25A33, CISD2, FDX1, PEX2,
ATP5MG, UFC1, BLOC1S2, VAMP4, RNLS, CDC37L1, CIBAR1, EMC7, TSG101, PARK7, SCCPDH, GGPS1, COMMD3, TMEM126A, RWDD2A, ACTR6, COMMD8, LCMT1, ACTR10, RTRAF, SPG21, COX7A2L, RHEB, UROS, PYURF,
THOC7, PPCS, ISCU, TMEM258, RPS13, CWC15, TSNAX, TMEM128, MPC2, NKIRAS1, C15orf61, TMEM208, MRPS14, NGDN, ISOC1, JKAMP, ANXA7, ATP5F1C, RPL11, SAYSD1, TIMM22, PEX7, SERGEF, UBE2F, GHITM,
NEIL2, BEX4, MTHFS, BEX5, RWDD3, CFAP36, SAT2, MRPL46, TMEM126B, FUNDC2, RPL36AL, UBE2B, MICU2, RAMAC, TMEM38B, NDUFA12, TDRD9, SYF2, MZT1, ARG2, PIGBOS1, PEBP1, BSCL2, PPP2R3C, ATP5MC2,
KICS2, KTI12, RLIG1, GON7, DNAJC8, MOB4, CISD1, ELAC1, KLHDC9, VPS29, RP11-80H18.3, SNAPC5, SARNP, RPL41, IMMP1L, SDHAF4, WBP4, UNC50, PTS, SCP2, JAGN1, COMMD6, GLOD4, NDUFS5, NDUFA5,
SRSF8, NTPCR, NGRN, TRAPPC4, CYB5D2, CUTC, COX4I1, MED31, HSBP1, TMEM216, YEATS4, PTPMT1, MRPS31, POMP, PIERCE2, IMP3, CDNF, GTF2A2, LRRC23, SH3BGR, GTF2B, TMEM186, MKKS, LAMTOR5, UBE2N,
ATP6V1G1, TMEM14A, CREM, TIMM9, BRK1, SCGB2A1, ATF1, TM2D3, HDDC3, MAGOH, SLC36A4, DORIP1, COQ7, GOLT1A, LTAP1, STARD3NL, GABARAPL2, ELP4, FAM174A, NDUFAB1, SMIM20, METTL23, SNAPIN, ABHD13, MED11,
NFU1, GYG1, PPP1R36, RAB18, ESD, COX20, MDP1, RPA2, TMEM59, RPS4XP16, SURF1, ISCA2, SRP14, RPL21, NAA20, TMEM230, SELENOT, TMEM50A, TCEAL1, FAM227B, PET117, PSMD7, C10orf143, MICOS10, ASNSD1,
CAMLG, MED8, ORMDL2, ARV1, ZDHHC4, LAMTOR1, LYRM2, ZNF599, COX14, RFXAP, PMVK, AKTIP, SMIM19, EEF1AKMT1, SKP1, SUCLA2, PPP1R42, ING2, EMC4, SMIM30, PSMB5, DAD1, MCEE, RNF13, ATP6V1H,
ERH, MRPL24, PCBD1, MTIF3, LYPLAL1, ACP1, UQCRFS1, C1orf50, SNRPN, TMEM183A, SUMO1, CAMTA1, VKORC1, ANAPC13, CIAO2B, ATP6V0E1, UQCC4, IDH3A, MED30, TMEM218, TMEM70, SMIM12, NUDT2, MTERF2, RPS25
